Organism: Homo sapiens
Source: Harmonizome dataset GAD Gene-Disease Associations
Set type: disease
Association: gene-disease associations curated from genetic association studies
Measurement: genetic association by data aggregation from genome-wide association and other genetic association studies

Genes (13):
CLEC4M CTLA4 KIR2DL1 KIR2DL2 KIR2DL3 KIR2DL5A KIR2DP1 KIR2DS3 KIR2DS4 KIR2DS5 KIR3DL1 KIR3DS1 TGFB1

Gene set: hepatitis c; hiv infections
disease cluster belonging to disease group infection (Genetic Association Database)
